Organism: Candidozyma auris
Source: Gene Ontology annotations
Aspect: biological process
Evidence codes: IEA electronic annotation

Genes annotated directly (1):
- B9J08_004512: acts upstream of or within, IEA

Further genes annotated to more specific terms (2):
B9J08_001068, B9J08_004403

GO term: respiratory chain complex IV assembly
The aggregation, arrangement and bonding together of a set of components to form respiratory chain complex IV (also known as cytochrome c oxidase), the terminal member of the respiratory chain of the mitochondrion and some aerobic bacteria. Cytochrome c oxidases are multi-subunit enzymes containing from 13 subunits in the mammalian mitochondrial form to 3-4 subunits in the bacterial forms.
Identifier: GO:0008535
Synonyms: cytochrome c oxidase complex assembly
Parent terms: is a cytochrome complex assembly
Child terms with annotated genes: mitochondrial respiratory chain complex IV assembly (2)
